Organism: Homo sapiens
Source: Enrichr library Virus-Host PPI P-HIPSTer 2020
Set type: human proteins that interact, or are predicted to interact, with a virus or viral protein
Resource: http://phipster.org/

Genes (112):
AHCY, ANKUB1, APOBEC3C, APP, ARHGEF4, ARRB2, ATM, B2M, BAG3, BAG6, BRCA1, CD8A, CDK2, CHRNB1, CSNK2A1, CTNNB1, CUL1, DIAPH1, EGFR, ELAVL1, ENAH, EP300, EPB41, EPS15, ESR1,
EVL, EZR, FASLG, FAU, FMNL1, FN1, FRMPD3, GRB2, GSK3B, HDAC1, HGS, HSP90AA1, HSP90AB1, HSPA4, HSPA5, HSPA8, IQUB, ISG15, KIR3DS1, LILRB1, LILRB2, MACROH2A1, MDM2, MLH1, MSN,
MYH9, NAGK, NBR1, NDUFA9, NEDD8, NPM1, NUB1, PAICS, PFAS, PRPF31, PSMD1, RAD23A, RAD23B, RANBP2, RB1, RBL1, RBL2, RPS27A, SDE2, SF3A1, SFN, SHARPIN, SPTAN1, SQSTM1, SRC,
STAT1, STAT3, SUMO1, SUMO2, SUMO3, TARS1, TERF1, TERF2, TP53, TRIB3, TRIM28, UBA1, UBA52, UBB, UBC, UBD, UBL4B, UBQLN1, UBQLN2, UBQLN3, UBQLN4, UBQLNL, UBTD1, UBTD2, UHRF2,
UIMC1, VARS1, VCAM1, VCP, YLPM1, YWHAB, YWHAE, YWHAG, YWHAH, YWHAQ, YWHAZ, ZFAND4

Set: Human coronavirus 229E full_polyprotein 1..6758
